Experiment (factor, PMID, method, cell type, species): JUN 21703547 CHIPSEQ K562 HUMAN
Species: Homo sapiens
Database: ChEA3, literature ChIP-seq library
Content: genes bound by the factor in one published ChIP-seq study

Putative targets (1453):
AARD, ABCB1, ABCB4, ABCB5, ABCC10, ABCD1, ABHD13, ABHD3, ABHD4, ABLIM2, ACBD6, ACER1, ACKR3, ACOX3, ACP6, ACSBG2, ACTA2, ACTR2, ADAD1, ADAM12, ADAM23, ADAM30, ADAMTS1, ADAMTS12, ADAMTS18,
ADAMTS2, ADAMTS5, ADARB2, ADAT1, ADCY2, ADCY8, ADCYAP1R1, ADD3, ADGRD1, ADGRF1, ADGRF2P, ADGRF5, ADI1, ADK, ADM, AFAP1, AFF2, AGA, AGBL1, AGER, AGK, AGPS, AGT, AGTPBP1, AHI1,
AKAP13, AKAP4, AKAP7, AKR1B1, AKTIP, ALDH1B1, ALDH8A1, ALDH9A1, ALG10, ALG10B, ALK, ALPK2, AMPD3, AMT, AMY1B, AMY1C, AMZ1, ANGPTL1, ANKRD10, ANKRD18A, ANKRD20A5P, ANKRD30B, ANO2, ANTXR2, ANXA10,
AP1S1, AP3M1, AP4S1, APBA2, APCDD1, APEH, APOA5, APOH, APOLD1, AQP1, ARF6, ARG1, ARGLU1, ARHGAP10, ARHGAP24, ARHGAP28, ARHGEF1, ARL6IP6, ARSI, ARSJ, ARV1, ARVCF, ASAP1, ASB3, ASIC2,
ASTN2, ATCAY, ATF7IP2, ATL1, ATMIN, ATP1A3, ATP23, ATP5F1C, ATP6V1C2, ATP6V1E1, ATP6V1E2, ATP8A2, ATP8B1, AUTS2, AXIN2, AZU1, B3GALT5, B3GAT2, B3GNT3, B4GALNT3, BACE2, BAIAP2L1, BANP, BARX1, BASP1,
BCAP31, BCCIP, BCL2L13, BCL3, BCL6, BCL9, BCLAF1, BCO1, BDP1, BID, BLVRA, BMAL2, BMP15, BMP2K, BMP3, BMP8A, BMS1, BRAF, BRI3, BRINP1, BRINP3, BSN, BTBD9, BUD13, C1D,
C1orf220, C2orf66, C4orf50, C9, CA10, CACNG1, CACNG4, CACNG5, CADM1, CALN1, CAMK1D, CAMK2A, CAMP, CANX, CAPN13, CAPN2, CAPN9, CAPS, CARS2, CARTPT, CAVIN2, CBLC, CBR4, CCDC14, CCDC3,
CCDC38, CCDC68, CCDC77, CCDC88A, CCDC91, CCL11, CCL2, CCL7, CCNB3, CCND1, CCNL1, CCNO, CCR7, CCT8L2, CD109, CD180, CD2AP, CD44, CD52, CD74, CD9, CDC123, CDC20B, CDC25A, CDC42EP3,
CDC45, CDC50A, CDCA7L, CDH10, CDH12, CDH18, CDH6, CDH9, CDK12, CDK13, CDK8, CDKN1A, CDKN1B, CDKN2C, CDRT15P3, CDS1, CDS2, CDX1, CDYL2, CEBPD, CELF2, CELF4, CELSR1, CENPN, CEP112,
CEP170, CEP70, CERK, CERS1, CFAP36, CGA, CHAC2, CHCHD2, CHCHD3, CHD1L, CHMP1B, CHODL, CHRFAM7A, CHRM3, CHST12, CIITA, CILK1, CLCN5, CLDN1, CLDN18, CLDN5, CLDND1, CLEC20A, CLHC1, CLIP4,
CLUH, CMIP, CMTR1, CNBD1, CNIH3, CNIH4, CNKSR2, CNNM1, CNTN3, CNTNAP2, CNTNAP4, COCH, COL12A1, COL22A1, COL4A1, COL4A2, COL6A3, COLEC10, COLEC12, COLGALT1, COMP, COMT, COPE, COPS8, COX11,
COX7A2, COXFA4, CPE, CPEB4, CPLANE1, CPLX1, CPNE5, CPNE8, CPO, CPT1A, CREB1, CRIM1, CRLF1, CRTC1, CRYBG2, CSPG5, CSRP2, CTAGE1, CTDSP2, CTHRC1, CTNNA2, CUL1, CYBA, CYP1B1, CYP1B1-AS1,
CYRIB, CYYR1, DAB2, DAG1, DAOA, DAPK1, DAPK3, DAZL, DCAF10, DCAF13, DCAF4L2, DCLK2, DCSTAMP, DCT, DCTD, DDIAS, DDX49, DDX60, DEDD2, DEFB110, DEFB112, DEFB113, DEFB115, DEFB116, DEGS1,
DEK, DEPDC1B, DET1, DEXI, DGCR8, DGKK, DGKQ, DHDDS, DHX29, DHX30, DHX32, DIAPH3, DIO3, DLEU7, DLK2, DNAH11, DNAH7, DNAJC6, DOCK1, DPPA5, DPYS, DPYSL3, DRC11, DRD1, DROSHA,
DSCAM, DSCR10, DSCR4, DSCR8, DUSP13B, DUSP29, DUSP5, DYNC1H1, DYNLRB2, DYNLT5, DYRK1A, DZIP1L, E2F3, E2F7, ECHDC3, EDEM3, EDNRA, EEA1, EEF1A1, EEF2, EFHB, EFHC2, EFNA5, EFNB2, EFR3A,
EHD3, EIF1AX, EIF2AK3, EIPR1, ELAVL4, ELOVL5, ELOVL7, ELP2, ELP6, EMC3, EMP2, ENAH, ENOPH1, EPAS1, EPB41L2, EPS15, EPS8L1, ERC1, ERCC8, ERGIC2, ESCO1, ESM1, ESYT3, ETAA1, ETFDH,
ETS1, EXO1, EXOC4, EXOSC3, EXT1, EZH2, F9, FAF1, FAIM, FAM120A, FAM124A, FAM135B, FAM181B, FAM20B, FAM27E5, FAM3B, FAM50B, FAM78B, FAM89A, FANCD2, FANK1, FAR2, FARP1, FAS, FASLG,
FASTKD2, FASTKD3, FBXL14, FBXL17, FBXL20, FBXO28, FBXO31, FBXO42, FBXO9, FBXW12, FBXW7, FCAR, FCGR1BP, FCHO1, FER, FEZ2, FGF13, FGF18, FGF19, FGF5, FHL3, FHOD3, FKTN, FLI1, FMN2,
FMNL2, FMO5, FMR1, FMR1NB, FNDC8, FNTA, FOLH1, FOXC2, FOXG1, FOXL1, FOXL2, FRMD8, FSHB, FSHR, FSTL4, FSTL5, FYB1, FZD10, G2E3, GAB2, GAB4, GABRA5, GABRB3, GABRG3, GABRP,
GAGE1, GAK, GALNT13, GALNT14, GALNT17, GAN, GAS1, GATA3, GATA6, GATB, GCM1, GDAP2, GDF1, GGTLC2, GHRHR, GJA10, GJA5, GJA8, GJB7, GJC1, GK2, GLCCI1, GLI3, GLIS3, GLO1,
GLT1D1, GNA12, GNAL, GNAZ, GOLGA8G, GOLM1, GOT1, GP1BB, GP6, GPC3, GPC4, GPC5, GPC6, GPD2, GPHRA, GPR101, GPR12, GPR151, GPR19, GPR34, GPR37, GPR39, GPR68, GPR82, GPX5,
GRAMD4, GREB1L, GREM2, GRIK5, GRIN2A, GRM6, GSDMC, GSDME, GSG1L, GSTA3, GSTA4, GSTA5, GSTP1, GTF2A1L, GTF3C1, GTF3C3, GUSBP4, GZMA, GZMK, HAO2, HBA1, HBA2, HBM, HBQ1, HBS1L,
HBZ, HECW1, HECW2, HEMK2, HERC2, HEY1, HEYL, HNF4G, HNRNPA3, HNRNPD, HNRNPDL, HNRNPH1, HNRNPK, HOMER3, HOOK3, HOXD1, HOXD3, HPCAL1, HRH2, HS6ST2, HSD17B2, HSP90AA1, HSP90AA2P, HSPA4, HSPB8,
HTR1B, HTR1E, HTRA3, HYAL4, HYCC1, ICA1, ID2, ID4, IDH3G, IDI1, IDS, IDUA, IER5, IFIT1, IFIT1B, IFIT5, IGFBP4, IGFBPL1, IGHMBP2, IL17C, IL17RA, IL2, IL20RB, IL21R, IL4R,
IL6, IL7, IMPDH1, IMPG1, ING1, INHBA, INPP5B, INSL3, INSYN2A, IPO5, IQCE, IRAK1BP1, IRX3, IRX5, IRX6, ISCA1, ITGA2, ITGB5, ITIH2, ITPRID1, JAK3, JAKMIP1, JAKMIP2, JAM2, KALRN,
KARS1, KAT2B, KAT6B, KATNIP, KBTBD8, KCNA4, KCNA5, KCNAB1, KCNC4, KCNF1, KCNH8, KCNIP1, KCNIP4, KCNJ12, KCNJ3, KCNJ6, KCNK9, KCNMB1, KCNQ3, KCNQ5, KCNRG, KCNV2, KCTD21, KDM1B, KHDC3L,
KHDRBS2, KHDRBS3, KIAA1328, KIDINS220, KIF18A, KIF20B, KIF21A, KIF2B, KIN, KLF14, KLF4, KLF7, KLHDC2, KLHL2, KLHL22, KLHL25, KLHL26, KLHL34, KLHL42, KLK10, KRT222, KSR1, L3MBTL3, L3MBTL4, LAMA1,
LAMTOR5, LBH, LBR, LCLAT1, LCORL, LEKR1, LEP, LEPR, LEPROT, LFNG, LGALS9, LGSN, LHCGR, LHX4, LIG4, LIN28A, LINC02872, LINC02912, LMBR1, LOX, LOXL4, LPP, LRATD2, LRBA, LRGUK,
LRIG1, LRIG3, LRP10, LRRC4, LRRFIP1, LRRTM1, LTBP1, LTBP3, LTC4S, LTN1, LTO1, LYPD1, MAB21L2, MACF1, MAD1L1, MAF, MAL, MALT1, MAML1, MAN2B2, MAOA, MAOB, MAP1B, MAP1LC3B, MAP1LC3C,
MAP1S, MAP2K3, MAP4K5, MAP7D2, MAPK1, MAPK10, MATK, MBNL2, MCCC2, MCF2, MCM10, MCOLN1, MDGA1, MDH1B, MED1, MED15, MED21, MED27, MED30, MEIS1, MEP1A, METAP2, METTL14, METTL15, METTL16,
MGAT4B, MIB1, MKLN1, MLLT1, MLPH, MMP14, MMP16, MNT, MOCOS, MOCS2, MON1B, MR1, MRFAP1, MRGPRD, MRGPRF, MRM2, MRPL21, MRPL32, MRPL39, MRPL42, MRPL46, MRPL52, MRPS11, MRPS27, MRPS33,
MRPS35, MSMO1, MST1, MSX2, MTCL1, MTFR2, MTHFSD, MTIF2, MTO1, MTRR, MTX2, MVD, MXI1, MYB, MYC, MYCBP, MYEOV, MYF6, MYLK, MYO10, MYO6, MYT1L, NAA35, NABP1, NAPG,
NARS1, NARS2, NAV3, NAXD, NBN, NBPF10, NBPF4, NCAM2, NCAPG, NCK1, NCR1, NDP, NDST3, NDST4, NDUFS5, NDUFV1, NDUFV2, NECAP2, NEDD4L, NEIL3, NEMF, NEUROD2, NEUROD6, NFE2L2, NHLRC1,
NIBAN3, NICN1, NIN, NINJ2, NIPAL1, NIPBL, NKIRAS1, NKX2-3, NKX6-1, NLE1, NLRP2, NLRP7, NME6, NMRK2, NOL10, NOM1, NOTCH2, NPM1, NPR3, NPTX2, NPY, NPY1R, NR3C2, NR4A2, NRXN1,
NSG2, NSMCE2, NSMCE3, NT5E, NTF3, NTN4, NTNG1, NTNG2, NTRK2, NTRK3, NUBP1, NUDT1, NUDT10, NUDT12, NUDT4, NUDT5, NUDT8, NUP155, NVL, NXPE2, NXPE4, NXPH1, OCA2, OCIAD1, ODC1,
OGFRL1, OLFM4, OPTN, OR11H1, OR2B3, OR2W1, OR4A47, OR4A5, OR4C12, OR4C13, OR4C3, OR5H2, OR5K1, OR5K2, OR5K3, OR5K4, OSBPL3, OSBPL8, OSBPL9, OSGIN2, OTOGL, OVCH1, OXA1L, OXGR1, OXNAD1,
P3H2, PABPC4, PAFAH1B1, PAGE1, PAGE4, PALLD, PALM, PALS2, PANK1, PAPPA, PAQR3, PAWR, PCARE, PCDH17, PCDH20, PCDH9, PCGF3, PCNA, PCP2, PCP4, PDE4B, PDE4D, PDE7B, PDGFRB, PDIA4,
PDIA6, PDZRN3, PEBP1, PEX2, PEX26, PFKP, PGAP1, PHF14, PHF2, PHF6, PHIP, PHKG1, PI4KA, PIAS4, PIEZO2, PIK3C3, PIK3CB, PIK3R1, PIWIL1, PKD1L2, PKIA, PKP2, PLA2G4A, PLAC4, PLAU,
PLCG2, PLCL2, PLD5, PLEKHF1, PLEKHG6, PLEKHG7, PLK2, PLXNA4, PLXNB1, PLXNB3, PNCK, PNPLA6, PNPT1, PODXL, POGK, POMK, POP4, POT1, POTEA, POTEH, POU2F2, POU3F1, POU4F2, POU4F3, PPFIBP1,
PPID, PPIL2, PPIP5K2, PPM1F, PPP1R12A, PPP1R1B, PPP2R2B, PPP2R2C, PPP2R5C, PPP4R2, PPP4R3A, PPP4R3B, PRAME, PRC1, PRCP, PRDM8, PRDM9, PRG2, PRIM2, PRKAA1, PRKCA, PRKCE, PRKD1, PRKD3, PRKDC,
PRKG2, PRLH, PRMT6, PRND, PRNT, PRP4K, PRR20A, PRR23C, PRRT3, PRSS12, PRSS48, PSMA2, PTBP1, PTCD2, PTGER4, PTGS2, PTHLH, PTP4A1, PTPDC1, PTPN13, PTPN23, PTPRM, PTX3, PUM3, PXDN,
PYGL, QPCT, QSOX1, RAB12, RAB17, RAB1A, RAB20, RAB23, RAB27B, RAB31, RAB36, RAB3C, RAB5A, RABAC1, RAD23B, RAD51D, RAD52, RALGPS2, RAMP1, RAN, RANBP1, RANBP17, RANBP3, RANBP3L, RAP1GAP2,
RAP2A, RAPGEF1, RASGEF1B, RASGRP3, RASSF2, RAX2, RBBP8, RBL2, RBM15, RBM28, RBM33, RBMX, RDH13, REG1A, REG1B, REG3A, REP15, RET, RETREG1, RFTN1, RFX2, RFX3, RGS18, RGS21, RGS9,
RHBDL2, RHOQ, RIMBP2, RIMS1, RIMS2, RIPK2, RIT2, RMDN2, RMI1, RNASEH2B, RNF11, RNF113B, RNF123, RNF141, RNF144A, RNF144B, RNF2, RNF32, RNF6, ROBO1, ROBO2, ROCK1, ROPN1, RPA3, RPGRIP1L,
RPIA, RPL15, RPL7P35, RPRM, RPS27A, RPS3A, RPS6KA3, RPS6KA5, RRAGC, RSAD2, RSPH14, RUFY1, RUNDC3B, RXFP3, RYR2, S100P, SAMD12, SAMD3, SATB1, SAV1, SBDS, SBF2, SBK1, SCAND3, SCAP,
SCARF2, SCFD1, SCLY, SCYL1, SDCCAG8, SDR42E1, SEC24D, SEC61A2, SEMA5A, SENP6, SERPIND1, SERPINE1, SETX, SF3A3, SFSWAP, SFXN1, SGIP1, SGO1, SGSM2, SH3D19, SH3TC1, SHB, SHH, SHISA2, SHQ1,
SHROOM4, SIX3, SKP1, SLC10A4, SLC10A6, SLC15A4, SLC16A12, SLC16A4, SLC16A7, SLC17A5, SLC1A3, SLC23A2, SLC25A24, SLC25A32, SLC25A40, SLC25A45, SLC25A51, SLC26A1, SLC28A3, SLC30A5, SLC30A8, SLC35B4, SLC35G2, SLC35G3, SLC39A10,
SLC39A6, SLC6A17, SLC6A7, SLC6A8, SLC71A2, SLC7A7, SLCO3A1, SLFN11, SLFN5, SLIT2, SLITRK1, SLITRK5, SLITRK6, SMARCA2, SMARCC1, SMARCE1, SMPX, SNCAIP, SND1, SND1-IT1, SNRPD1, SNRPF, SNX14, SNX2, SNX24,
SNX8, SORCS1, SORCS2, SORCS3, SOX14, SP4, SP8, SPACA3, SPAG17, SPAM1, SPATA21, SPMIP2, SPMIP9, SPOCK3, SPRED2, SQSTM1, SRBD1, SREK1, SRFBP1, SRP9, SRPK3, SRRM4, SSBP1, SSR3, ST3GAL1,
ST8SIA2, ST8SIA3, STAC2, STARD3, STK17A, STK17B, STK31, STK32A, STK38L, STMN2, STRN3, STX2, STX6, STXBP2, SUB1, SUCLG1, SUCLG2, SUDS3, SV2B, SWAP70, SYNCRIP, SYT1, SYT10, SYT4, TADA1,
TAFA1, TAFA2, TAFA4, TAFA5, TAL2, TAOK3, TARS1, TAS2R1, TAS2R3, TBC1D22A, TBC1D5, TBX1, TBX15, TC2N, TCERG1, TCF4, TCF7, TCOF1, TDRD3, TEC, TECPR1, TEKT4, TEKT5, TERF2IP, TFAP2B,
TFAP2D, TFDP3, TGDS, THOC1, TIPARP, TJAP1, TJP1, TLL1, TLR4, TLX3, TMCO1, TMEFF2, TMEM106B, TMEM121B, TMEM130, TMEM132B, TMEM132D, TMEM154, TMEM175, TMEM184A, TMEM184C, TMEM192, TMEM200A, TMEM38B, TMEM98,
TMF1, TMPRSS15, TMTC1, TNC, TNFRSF11B, TNFRSF1A, TNFRSF21, TNFSF13B, TNS4, TOGARAM2, TOM1L1, TOMM7, TOP2A, TOP3B, TP53, TP53BP2, TP53TG3, TP63, TPCN2, TPK1, TPMT, TPO, TPRG1, TRAM1L1, TRAPPC12,
TRIB1, TRIM13, TRIM27, TRIM32, TRIM9, TRMT2A, TRMT61B, TRRAP, TSLIG3A, TTC13, TTC29, TTC33, TTF1, TTYH3, TUBA8, TUBB2A, TUBB2B, TUT7, TXK, TXNDC2, TXNL1, TXNRD2, TYW1, UBE2E1, UBE2E2,
UBE2F, UBE2N, UBL4B, UBXN11, UCK1, UCK2, UFD1, UGT8, ULK4P2, UMPS, UNC45B, UPF1, UQCRFS1, USP12, USP14, USP15, USP18, USP26, USP44, UTP11, UTP18, VAPA, VAT1L, VAV3, VCL,
VDAC1, VEGFC, VEPH1, VGF, VLDLR, VMAC, VPREB1, VPS26C, VPS33B, VWF, WARS2, WASF3, WASHC5, WASL, WDFY3, WDR20, WDR26, WDR3, WDR37, WDR64, WDR7, WDR70, WEE1, WFS1, WNK1,
WRAP53, WSB1, WSB2, WWC2, WWC2-AS2, XAB2, XKR3, XPNPEP1, XPO6, XPR1, XTBD1, YIPF3, YPEL1, YPEL5, ZAR1, ZC3H18, ZC3H18-DT, ZCCHC10, ZCCHC14, ZDHHC17, ZFAND3, ZFAT, ZFHX4, ZFPM1, ZIC3,
ZNF107, ZNF138, ZNF143, ZNF169, ZNF254, ZNF267, ZNF280A, ZNF311, ZNF318, ZNF337, ZNF33A, ZNF33B, ZNF354C, ZNF358, ZNF37A, ZNF385D, ZNF425, ZNF462, ZNF474, ZNF519, ZNF532, ZNF574, ZNF589, ZNF680, ZNF683,
ZNF786, ZP4, ZPR1
